Organism: Macaca mulatta
Source: Gene Ontology annotations
Aspect: molecular function
Evidence codes: IEA electronic annotation; ISS sequence or structural similarity

Genes annotated directly (4):
- RHAG (Rh associated glycoprotein): enables, IEA
- O77608: enables, IEA
- RHBG (Rh family B glycoprotein): enables, IEA; ISS
- RHCG (Rh family C glycoprotein): enables, IEA; ISS

GO term: carbon dioxide transmembrane transporter activity
Enables the transfer of carbon dioxide (CO2) from one side of a membrane to the other.
Identifier: GO:0035379
Parent terms: is a transmembrane transporter activity
